GO term: mismatch repair
Organism: Homo sapiens
Source: Gene Ontology annotations
Aspect: biological process
Evidence codes: IBA biological aspect of ancestor; IDA direct assay; IEA electronic annotation; IGI genetic interaction; IMP mutant phenotype; IPI physical interaction; ISS sequence or structural similarity; NAS non-traceable author statement; TAS traceable author statement
A system for the correction of errors in which an incorrect base, which cannot form hydrogen bonds with the corresponding base in the parent strand, is incorporated into the daughter strand. The mismatch repair system promotes genomic fidelity by repairing base-base mismatches, insertion-deletion loops and heterologies generated during DNA replication and recombination.
Identifier: GO:0006298
Synonyms: MMR
Parent terms: is a DNA repair
Child terms with annotated genes: meiotic mismatch repair (3); mismatch repair involved in maintenance of fidelity involved in DNA-dependent DNA replication (3)

Genes annotated directly (24):
- TP73 (tumor protein p73): involved in, TAS PMID:10391249
- RNASEH2A (ribonuclease H2 subunit A): acts upstream of or within, IDA PMID:23603115 | involved in, NAS PMID:21177858; IEA
- PMS1: involved in, TAS PMID:8072530; IEA; IBA
- WRN (WRN RecQ like helicase): involved in, IDA PMID:17715146
- RPA1 (replication protein A1): involved in, IMP PMID:9430682
- PCNA (proliferating cell nuclear antigen): involved in, IDA PMID:11005803; IBA
- RNASEH2C (ribonuclease H2 subunit C): involved in, NAS PMID:21177858
- TREX1: involved in, NAS PMID:10391904
- POLD3 (DNA polymerase delta 3, accessory subunit): involved in, NAS PMID:9099749
- MSH6 (mutS homolog 6): acts upstream of or within, IGI with MLH1 PMID:23603115; IGI with MSH2 PMID:23603115 | involved in, IDA PMID:10871409; IDA PMID:17715146; IDA PMID:23622243; IMP PMID:8782829; 2 more
- RNASEH2B (ribonuclease H2 subunit B): involved in, NAS PMID:21177858
- MUTYH (mutY DNA glycosylase): involved in, TAS PMID:7823963; IBA
- LIG1 (DNA ligase 1): involved in, TAS
- MSH3 (mutS homolog 3): involved in, IDA PMID:17715146; IMP PMID:8782829; IDA PMID:9677427; IEA; 1 more
- SETD2 (SET domain containing 2, histone lysine methyltransferase): involved in, IMP PMID:23622243
- RPA2 (replication protein A2): involved in, IMP PMID:9430682
- MLH3 (mutL homolog 3): involved in, TAS PMID:10615123; NAS PMID:12095912; IEA; IBA
- ABL1 (ABL proto-oncogene 1, non-receptor tyrosine kinase): involved in, TAS PMID:10391249
- MLH1 (mutL homolog 1): acts upstream of or within, IGI with MSH2 PMID:23603115; IGI with MSH6 PMID:23603115 | involved in, TAS PMID:8128251; IEA; IBA
- XPC: involved in, IBA
- RPA3 (replication protein A3): involved in, IMP PMID:9430682; IBA
- MSH2 (mutS homolog 2): acts upstream of or within, IDA PMID:11555625; IGI with MLH1 PMID:23603115; IGI with MSH6 PMID:23603115 | involved in, IDA PMID:17715146; IDA PMID:7923193; IDA PMID:9677427; IEA; 1 more
- EXO1 (exonuclease 1): involved in, IMP PMID:11809771; IDA PMID:14636568; TAS PMID:9685493; IPI with MSH2 PMID:9788596; 3 more
- PMS2: involved in, IDA PMID:10871409; IDA PMID:23709753; IMP PMID:9618520; TAS; 2 more

Genes annotated directly: involved in, IEA (6):
- MSH4 (mutS homolog 4)
- MSH5 (mutS homolog 5)
- PMS2P1
- PMS2P2
- PMS2P3
- PMS2P5

Complexes and other annotated entities (2):
- DNA mismatch repair MutSbeta complex: involved in, IDA PMID:9677427
- RNase H2 complex: involved in, NAS PMID:21177858

Further genes annotated to more specific terms (2):
MCM9, MCM8
